NCIH2170 LUNG
Homo sapiens, Enrichr library Cancer Cell Line Encyclopedia

Set type: genes highly expressed in a cancer cell line relative to other lines
Resource: https://portals.broadinstitute.org/ccle/home

Genes (80):
ZPBP2, FASTKD2, BMPR1B, TCAP, CDH26, LOC643529, CRACR2B, F5, RHBDL1, OSGIN1, LOC100129794, SYTL5, DNM3, SEMA3E, RAPGEFL1, CSDE1, GDPD3, POLR1G, WFDC3, TTC22, DPY19L1P1, GAN, NHERF2, ADGRV1, RPPH1,
KRT4, WIPF2, NR0B1, TAC1, BPIFB1, STRN4, NRAS, PAX9, CLEC10A, ESX1, CISD2, DHRS4-AS1, DMRT3, PRORP, VSTM2L, FBXL17, CLDN8, CLDN10, CCDC160, ZBTB7B, SIKE1, G6PD, RAC3, CLEC2L, BMF,
PNMT, CAPN9, CDC6, PLA2G10, PVT1, PCDH20, TRIM33, NKX2-8, B3GNT7, ZNF746, SCNN1A, TSC2, MUC5B, AIMP1, ERBB2, PRKAR1B, MIEN1, CYP2E1, ETNPPL, EGFL6, SOX21, BCAS2, MAGEA10, OR7A10, GRB7,
PGAP3, AP2A1, GSTA1, GALNT13, LINC00615
